S-methyl-5,-thioadenosine degradation
Saccharomyces cerevisiae, YeastCyc, ConsensusPathDB

Genes (1):
- MEU1 (S-methyl-5-thioadenosine phosphorylase)
